Organism: Homo sapiens
Source: ChEA3 tissue library, other lower GI
Content: genes co-expressed with the factor in samples of this tissue

Co-expressed genes (300):
RP11-453N18.1, TRAPPC3L, CYP46A1, B4GALNT2, LHFPL5, ZNF37A, TPH2, ADAM32, CLN5, DYNAP, RP11-749H20.3, CTD-2554C21.2, FBXO15, CCDC169, GADL1, TIGD1, RP11-484L7.2, CFAP69, DELEC1, TECRL, DDHD1, AC000367.1, SRD5A1, CYB5R4, THADA,
PGBD2, ZNF471, SMG1, TPRXL, FCRL5, MTAP, FGF13, KCNV1, AC008072.1, ZNF280D, PLEKHA5, CFL1P1, KIAA0825, IGFL4, ARIH1, SHOC1, INTU, UNC80, IQCF3, ZNF670-ZNF695, RP11-455G16.1, SPATA6L, AL023806.1, PTPN20, TMC2,
HTRA4, ERVW-1, RP11-631M21.7, AKR1B15, CPLANE1, PRDM7, EFHC1, AP002962.1, RP11-317B17.4, TEX35, BAZ2B, ZBTB20, GGNBP1, SHPRH, RP11-157K17.5, CAPS2, ZSCAN30, TESPA1, RNF138P1, AC024560.3, NOPCHAP1, PUS7L, ATXN3, FNTA, ZNF562,
ZNF638, TAS2R30, RAB11FIP1P1, TRPS1, PCM1, TEX9, RP11-9J18.1, NXNL2, SCART1, ATR, POTEC, MYO9A, ZNF621, TAS2R64P, SZT2, WFDC12, BPTF, TET2, KYNU, PSMD10P1, LCLAT1, INTS6, MAGI2, AL138479.3, CPN2,
ATM, RP1-37M3.8, RP11-474L11.5, PIK3C3, UBR5, ZNF480, POU5F2, GCSAML, KMT2C, SMAD2, WFDC11, RUFY3, RP11-75A9.3, ZBTB37, ANKRD20A19P, XRCC2, AC002400.1, USP34, TTC7B, SERPINA10, PRDX3P4, KLRD1, LECT2, RP11-775J23.2, NFX1,
UGGT2, WDFY3, ZNF493, ZPBP2, SLFN12L, TMEM14EP, ASB4, VPS13B, MGA, ACSM6, MBD5, DDX18P5, RP11-274J7.3, ZNF254, RPS4XP5, NECTIN4-AS1, RP11-39E3.5, SNRPGP18, RP4-591B8.2, HERC4, RP11-539G18.1, ANGEL2, RP11-536C10.3, ZNF780A, BNIP3P10,
TTL, RP11-315D13.1, PFN1P2, SACK1A, TAS2R3, BRWD1, RP11-631M6.3, AP000769.1, PHF20L1, MON2, AC006994.1, RP11-393I2.2, VPS13C, ZNF37BP, CTTNBP2, CCDC125, HACE1, MMS22L, DYNC2H1, ZNF445, HOOK3, KANSL1L, NPAP1, ZNF736, PRDM5,
ZC3H11D, RP11-351O1.4, ZNF442, RP11-95I19.2, RALGAPA1, USP17L7, ZNF519, UTRN, AP004289.1, OSTCP8, B3GAT1, PSME4, CFLAR, TASOR2, NOTCH2NLA, MARK2P8, RPL23AP50, MDM4, PDHA1P1, PIAS2, RAD51AP1P1, EFCAB13, ZNF782, GTF2F2P1, VCAN,
RP11-95J11.1, RP11-1264N5.1, RP11-182I10.2, CTD-2540L5.9, RP4-620E11.4, ALPK1, MRTFB, HECTD1, ZMYM2, PREX2, RPL13P4, RP11-437B10.1, ATAD2B, EFCAB6, RANBP2, WHAMMP3, CEP95, CH17-64J14.4, SMG1P3, ABI2, NSD3, TSEN15P2, MDN1, SPTLC3, DOCK7,
MAP1LC3BP1, AC092881.1, MYLK3, GOLGB1, SECISBP2, SETP10, ZDHHC15, SPICE1, PHB1P2, RP11-484L7.1, AC073052.1, N4BP2L2, NF1, ZNF292, ZNF451, RESF1, PATE4, TAOK1, ZNF121, ARHGEF12, XAF1, DDX18P1, ICE2, RP11-329J18.4, MACF1,
MAPK6P3, RP11-124L9.2, MCM9, SPATA31G1, STARD9, RP1-224A6.8, TOGARAM1, ALG10B, CTD-2381F24.1, ACSM2A, CEP43, ZNF808, RPL31P58, WRN, AC124312.1, HSPA8P4, ZNF571, NKTR, RP11-402L5.2, HRNR, OR11A1, RIF1, ZNF43, ZNF141, S100PBP,
PHC3, ATOSA, MAP3K1, RP11-203I2.2, RP11-52I18.1, RP11-47I22.4, RP11-432B6.1, PCNX4, KMT2A, RP11-767L7.2, ZBED6, TUBB8P1, SFT2D2, ARID1B, AP000705.8, SMG1P2, ALG13, RP11-801G16.2, UBE2CP1, TAS2R15P, STK3, NAA11, MESTP1, MED13L, TAS2R13

Transcription factor: ZNF333 (zinc finger protein 333)
